# PMC4143352 F5

Organism: Homo sapiens
Source: Enrichr library PFOCR Pathways 2023
Set type: genes read from a pathway figure of a published paper
Resource: https://pfocr.wikipathways.org/

Genes (13):
TCN1, C3, C4A, C6, ITGB2, C1S2, C1S1, CR1, C4B, ITGAX, C5, C1S, CR2

Study: PMC4143352
